Vagina absence of
Homo sapiens, Enrichr library Rare Diseases AutoRIF Gene Lists

Set type: genes associated with a disease
Resource: https://amp.pharm.mssm.edu/geneshot/

Genes (235):
AGA, AIP, AKT1, ALB, AMH, AMHR2, ANG, APCS, ARC, ASPSCR1, ATM, AXL, BAD, BCL6, BCR, BID, C2, C3, CA2, CALCA, CAPS, CAST, CCL2, CCL20, CCL3,
CCL5, CCR2, CCR4, CCR5, CD14, CD19, CD2, CD28, CD34, CD4, CD40, CD44, CD68, CD69, CD83, CD86, CDKN2A, CDX2, CEACAM1, CEACAM5, CFTR, CGA, CLC, CMTM7, CNOT10,
COIL, CPE, CRP, CXCL1, CXCL10, CXCL8, CXCL9, CXCR4, CYP17A1, CYP19A1, DAO, DLG1, DST, EMX2, ENDOV, ERG, ESR1, ESR2, F2, FAS, FBLN5, FGF10, FGF7, FGFR2, FGG,
FOS, GAL, GALE, GALT, GAPDH, GAS6, GAST, GEN1, GK, GLA, GNLY, GSC, GZMB, HLA-DRB1, HMGA2, HNF1B, HOXA10, HOXA13, HOXA7, HSD17B3, IGF1R, IGF2, IGF2R, IGFBP1, IGFBPL1,
IL10, IL13, IL17C, IL18, IL1B, IL32, IL6, INHBA, INSL3, ITCH, KIT, KLHL27, KLHL4, KRAS, KRT5, LAT, LBR, LCN2, LHCGR, LHX1, LOX, LPO, LY96, M6PR, MAL,
MAPK1, MARS1, MEFV, MERTK, MIF, MIP, MKI67, MKKS, MMP2, MMP9, MPO, MSN, MTOR, MUC2, MUC5AC, MUC6, MUM1, MUSK, MYCBP2, MYD88, NECTIN1, NGFR, NMS, NOD1, NODAL,
NPS, OR1F1, OXTR, PAM, PAX8, PBX1, PCNA, PDF, PGF, PGR, PIP, PLXNB1, PNP, POLE, POMC, PREP, PRL, PSD, PTEN, PTGS2, PTPN3, RAG1, RBM8A, REN, RHO,
RHOA, RIPK2, RUNX1, S100A8, S100A9, SACS, SALL4, SEMA4D, SERPINE2, SFN, SHBG, SHH, SLA, SLPI, SMAD2, SMAD3, SMAD4, SMS, SOX2, SPTB, SRD5A2, SRY, SST, STAR, STAT3,
STRADA, TBX3, TBX5, TBX6, TERT, TF, TFE3, TG, TGFB1, TIRAP, TLR1, TLR2, TLR3, TLR4, TLR5, TLR7, TLR9, TNF, TNFRSF14, TP63, TPO, TRH, TRIM71, TYR, TYRO3,
UBC, UST, VCL, WNT3, WNT4, WNT5A, WNT7A, WNT9B, WT1, ZNF205
